Deficiency of lyase
Homo sapiens, DisGeNET, all sources

UMLS: C1291557
Class: Disease or Syndrome

Score 0.1 to 0.3 (1):
CYP17A1

Score below 0.1, mostly text-mined (7):
CYB5A, POMC, CYP2B6, CYP19A1, HMGCL, POR, SGPL1
